# long snout

Organism: Mus musculus
Source: Mouse Genome Informatics, Mammalian Phenotype annotations of single-gene genotypes

the anterior facial part of the muzzle having a length greater than seen in controls

Genes whose perturbation gives this phenotype (2):
- Chd7 (chromodomain helicase DNA binding protein 7): Chd7<Ome>/Chd7<+> PMID:22539951
- Egfr (epidermal growth factor receptor): Egfr<wa2>/Egfr<Wa5> PMID:15366372

Identifier: MP:0000446
Synonyms: increased snout length
Parent terms: is a abnormal snout morphology
